Gene list: Golgi membrane (GO:0000139)
Species: Caenorhabditis elegans
Database: WormEnrichr library GO Cellular Component GeneRIF Predicted zscore
Set type: genes predicted for the term from their co-expression with genes already linked to it

Genes (200):
T04B8.5, C34F6.10, camt-1, dmsr-8, syd-1, cpna-5, unc-51, F07C6.4, lad-2, unc-14, unc-18, ptp-3, tmem-184, F10E7.9, F10G8.8, Y97E10C.1, spc-1, Y64G10A.7, rpm-1, frm-3, T28D6.4, F47G4.4, C11E4.6, acy-3, par-1,
fln-2, hif-1, W03G11.4, apa-2, unc-53, lin-59, lin-18, plx-1, cdh-9, zoo-1, cest-26, pry-1, noca-2, rbf-1, B0353.1, ctbp-1, nep-21, sup-37, marc-5, Y43F8C.3, unc-11, cdh-1, rimb-1, wdfy-3, mig-39,
kin-29, B0198.3, miz-1, egl-19, R04E5.8, magi-1, lin-14, daf-19, kin-2, cfi-1, jac-1, slo-1, nkb-1, rig-1, unc-73, F28C1.3, syx-2, myrf-2, gpb-1, lgc-39, gid-2, F14B8.5, rgl-1, F40B5.2, dip-2,
ptp-1, unc-16, unc-70, aex-3, tpa-1, lev-10, egl-30, gfrl-1, cdka-1, tol-1, plx-2, ida-1, wdr-62, rig-3, nhx-4, blmp-1, lin-17, gcy-22, lin-2, R03H10.2, max-1, rga-9, zfh-2, K09F5.6, atgp-1,
gogo-1, unc-79, cgef-1, dyn-1, ephx-1, madd-2, F28E10.1, unc-9, vhp-1, mig-10, Y39G10AR.11, dgk-1, ftt-2, mpz-1, ttyh-1, egl-8, nrx-1, rbc-1, jip-1, unc-2, zag-1, jnk-1, shn-1, K05F1.6, egl-10,
lrch-1, dnbp-1, qui-1, twk-2, gpa-7, C29H12.6, rsf-1, bam-2, ldb-1, hda-4, pmk-3, egl-44, adm-2, olrn-1, fmil-1, exc-7, sma-9, syg-1, Y54G2A.26, plc-1, dpy-23, nhr-3, R07E4.1, abts-3, scd-1,
toca-1, ZK287.1, rpy-1, H10E21.5, ddr-1, kcc-2, zfp-1, F25F8.1, F32B5.7, unc-44, mapk-15, aat-3, C24A8.6, unc-116, rab-1, hlb-1, daf-5, hlh-30, unc-33, prmn-1, klp-4, dep-1, frm-7, bug-1, unc-10,
rhgf-1, gbb-1, rig-6, ddr-2, nlr-1, unc-13, klc-2, dlg-1, crb-1, toe-4, tub-2, grk-1, gpcp-1, cutl-26, ttx-1, nsf-1, exc-5, C03H5.6, fdgt-1, rrc-1, soc-2, snf-1, jmjd-3.1, tax-6, H11E01.3
